histone H3K4 dimethyltransferase activity
Bos taurus, Gene Ontology annotations

Catalysis of the reaction: L-lysyl4-[histone H3] + 2 S-adenosyl-L-methionine = 2 H+ + N6,N6-dimethyl-L-lysyl4-[histone H3] + 2 S-adenosyl-L-homocysteine. This reaction is the successive addition of two methyl groups to the unmethylated lysine residue at position 4 of histone H3, producing histone H3K4me2.

Identifier: GO:0140946
Synonyms: histone H3K4 dimethylase activity; histone lysine N-dimethyltransferase activity (H3-K4 specific)
Parent terms: is a histone H3K4 methyltransferase activity
Aspect: molecular function
Evidence codes: IEA electronic annotation

Genes annotated directly (1):
- NSD3 (nuclear receptor binding SET domain protein 3): enables, IEA
